O-methyltransferase activity (GO:0008171)
Homo sapiens, miEAA, GO Annotations indirect mature

microRNAs (34):
hsa-let-7a-5p hsa-miR-125b-5p hsa-miR-151a-5p hsa-miR-151b hsa-miR-16-5p hsa-miR-181b-5p hsa-miR-1908-3p hsa-miR-192-5p hsa-miR-193b-3p hsa-miR-196b-5p hsa-miR-215-5p hsa-miR-216b-5p hsa-miR-3127-5p hsa-miR-3150b-3p hsa-miR-3918 hsa-miR-3919 hsa-miR-455-5p hsa-miR-4650-5p hsa-miR-4665-3p hsa-miR-4756-3p hsa-miR-4784 hsa-miR-5000-5p hsa-miR-539-5p hsa-miR-5680 hsa-miR-655-5p
hsa-miR-671-5p hsa-miR-6716-5p hsa-miR-6758-5p hsa-miR-6817-3p hsa-miR-6856-5p hsa-miR-6873-3p hsa-miR-7-5p hsa-miR-7110-3p hsa-miR-877-3p
